Organism: Homo sapiens
Source: Enrichr library BioPlanet 2019
Set type: genes taking part in a curated pathway
Resource: https://tripod.nih.gov/bioplanet/

Genes (23):
CD28 CD40 CD40LG CD86 GATA3 HLA-DRA HLA-DRB1 IFNG IFNGR1 IFNGR2 IL10 IL12A IL12B IL12RB1 IL12RB2 IL18 IL18R1 IL2 IL2RA IL4 IL4R IL5 NR1I2

Gene list: Th1/Th2 differentiation pathway
